microRNA set: 5S rRNA binding
Species: Homo sapiens
Database: miEAA, miRPathDB GO Molecular function mature

microRNAs (7):
- hsa-miR-3200-5p
- hsa-miR-3692-3p
- hsa-miR-4694-3p
- hsa-miR-484
- hsa-miR-548at-5p
- hsa-miR-6758-3p
- hsa-miR-944
